Set: Human alphaherpesvirus 2 tegument host shutoff protein (gene: UL41)
Species: Homo sapiens
Database: Enrichr library Virus-Host PPI P-HIPSTer 2020
Set type: human proteins that interact, or are predicted to interact, with a virus or viral protein
Resource: http://phipster.org/

Genes (28):
SFN, HSPA5, FN1, EP300, YWHAG, CSNK2A1, SRC, YWHAZ, RBL2, TARS1, AHCY, YWHAE, YWHAH, STAT3, PCNA, PAICS, ATM, BAG3, YWHAB, BRCA1, YWHAQ, HSPA8, GSK3B, CDK2, GRB2,
RB1, RBL1, STAT1
